Gene set: PMC2194118__F6
Species: Homo sapiens
Database: Harmonizome dataset PFOCR Pathway Figure Associations 2024
Description: Molecular dissection of the signaling cascade underlying BCR-controlled integrin A4B1-mediated adhesion (Pathway Figure Optical Character Recognition, )
Study: PMC2194118
Link: https://pfocr.wikipathways.org/figures/PMC2194118__F6.html
Set type: pathway
Association: protein-pathway associations extracted from figures in published literature
Measurement: association by literature curation

Genes (8):
BLNK, SYK, LYN, BCR, CD19, PDK1, PLCG2, BTK
